Set: Monocyte Bone Marrow Human
Species: Homo sapiens
Database: Enrichr library CellMarker 2024
Set type: marker genes of a cell type
Resource: http://bio-bigdata.hrbmu.edu.cn/CellMarker/

Genes (34):
SECISBP2L, CST3, CD14, MRC1, MRAP, FCN1, SIGLEC1, FCGR1A, LILRB1, CD163, CTSS, LRP1, VCAN, PSAP, SLC7A7, CCL17, PECAM1, TUBB2A, LST1, MAFB, S100A12, S100A8, CCR2, FUT4, CD34,
CD68, CD86, SLC15A3, MS4A4A, LYZ, ITGAM, CSF3R, FCGR3A, MSR1
